# Gtf2e2 (general transcription factor II E, polypeptide 2 (beta subunit))

Organism: Mus musculus
Source: TransmiR v3, ChIP-seq

Level 1: binding at a predicted promoter (19):
- mmu-mir-5119
- mmu-mir-12205
- mmu-mir-6899
- mmu-mir-6911
- mmu-mir-1945
- mmu-mir-3473c
- mmu-mir-12191
- mmu-mir-1970c
- mmu-mir-688
- mmu-mir-1956
- mmu-mir-192
- mmu-mir-12192
- mmu-mir-1893
- mmu-mir-5136
- mmu-mir-194-2
- mmu-mir-12180
- mmu-mir-101c
- mmu-mir-5627
- mmu-mir-5615-1

Level 2: binding at a promoter supported by high-throughput data (56):
- mmu-mir-5133
- mmu-mir-7a-1
- mmu-mir-6925
- mmu-mir-3473g
- mmu-mir-6901
- mmu-mir-320
- mmu-mir-7238
- mmu-mir-1892
- mmu-mir-1b
- mmu-mir-744
- mmu-mir-3057
- mmu-mir-5121
- mmu-mir-3077
- mmu-mir-6922
- mmu-mir-719
- mmu-mir-7682
- mmu-mir-122
- mmu-mir-7079
- mmu-mir-6921
- mmu-mir-6910
- mmu-mir-1949
- mmu-mir-1981
- mmu-mir-7663
- mmu-mir-207
- mmu-mir-6998
- mmu-mir-491
- mmu-mir-3084-2
- mmu-mir-1938
- mmu-mir-6964
- mmu-mir-677
- mmu-mir-7067
- mmu-mir-3091
- mmu-mir-9769
- mmu-mir-1933
- mmu-mir-7116
- mmu-mir-7020
- mmu-mir-3064
- mmu-mir-3535
- mmu-mir-1839
- mmu-mir-7655
- mmu-mir-1982
- mmu-mir-3067
- mmu-mir-6978
- mmu-mir-7009
- mmu-mir-6997
- mmu-mir-339
- mmu-mir-7082
- mmu-mir-1894
- mmu-mir-8114
- mmu-mir-5122
- mmu-mir-7041
- mmu-mir-6951
- mmu-mir-3075
- mmu-mir-7650
- mmu-mir-345
- mmu-mir-7085
